Organism: Homo sapiens
Source: HGNC gene groups

Members (2):
- RAB5IF (RAB5 interacting factor)
- TMCO1 (transmembrane and coiled-coil domains 1)

Gene group: GEL complex subunits
The GEL complex inserts proteins into the reticulum membrane. References: PMID:38787756, PMID:41162385, PMID:25869254, PMID:37417332, PMID:36261522.
Identifier: HGNC group 3738
Parent terms: subgroup of Multi-pass translocon complex subunits
